microRNA set: CCUUCUU
Species: Homo sapiens
Database: miEAA, miRBase Seed family mature

microRNAs (1):
hsa-miR-1248
